# Lymphangiectasis

Organism: Homo sapiens
Source: Enrichr library Rare Diseases AutoRIF ARCHS4 Predictions
Set type: genes associated with a disease
Resource: https://amp.pharm.mssm.edu/geneshot/

Genes (200):
A2M ABCC1 ABL1 ACIN1 ACTN1 ACTN4 AKT1 AKT1S1 ALDH4A1 ANAPC2 ANKRD52 ANO6 AP3D1 APH1A APLP2 ARFGAP1 ARHGAP31 ARHGAP35 ARHGEF11 ARHGEF2 ATRN ATXN2L ATXN7L3 BAG6 BCAR1
BLTP2 CALR CAPNS1 CARM1 CCAR2 CDC42BPB CENPB CERS2 CHMP4B CHPF2 CIC CLPTM1 CLUH CMTR1 CNOT12 COL18A1 CTNND1 DHX38 DLST DNM2 DOCK6 DVL3 ECE1 EIF4G1 ENG
EPAS1 ERF EXOC7 FAM120A FAM168B FBXL19 FLII FLNA FLNB FNDC3B FURIN GAA GAK GANAB GBF1 GCN1 GLUD1 GPR107 GRINA GTF3C1 H6PD HDLBP HIRA HNRNPUL1 HTT
HUWE1 IGF2R IL13RA1 ILRUN INF2 INPPL1 INTS1 ISY1-RAB43 KDM5C KHNYN KIF1C LAMB1 LAMB2 LAMC1 LAMP1 LASP1 LRP1 LRP5 LRRC59 MAPKAPK2 MGAT1 MGAT4B MINK1 MMP14 MOGS
MPRIP MYH9 MYO1C NACC1 NCOR2 NDST1 NECTIN2 NFE2L1 NIBAN2 NID1 NOMO1 NOMO2 NOP9 NPLOC4 NUCB1 NUMA1 OGDH OGFR P4HB PACSIN2 PBX2 PCNX3 PDGFB PHRF1 PIEZO1
PLCG1 PLEKHM2 PLOD1 PLXNB2 PLXND1 PNPLA6 PPP1R12C PRKCSH PRPF8 PRRC2A PTPN23 PVR PXDC1 RAB35 RAB5C RAD23B RAPGEF1 RP11-958N24.1 RPTOR RRBP1 RUSF1 SBF1 SBNO2 SCAF1 SDF4
SEC16A SEC61A1 SELENON SEPTIN9 SKI SLC12A4 SLC38A10 SLC39A14 SLC39A7 SLC4A2 SMG5 SNX33 SPSB1 SPTBN1 SRCAP SRRM2 STRN4 SUPT6H SURF4 SZRD1 TAOK2 TBC1D2B TBC1D9B TFE3 TGFBR2
TGOLN2 TJP2 TLN1 TM9SF4 TMBIM1 TMEM127 TMEM259 TMEM63B TNS3 TPCN1 TPD52L2 TPM4 TRAF7 TRIP10 TRIP12 TTYH3 U2AF2 UBR4 UPF1 USP19 WDR1 ZC3H7B ZDHHC5 ZNF865 ZSWIM8
